Gene set: YMB-1-E
Species: Homo sapiens
Database: Harmonizome dataset COSMIC Cell Line Gene Mutation Profiles
Description: Human breast cancer cell line; established from a 55 year-old female. (BRENDA Tissue and Enzyme Source Ontology, BTO_0002583)
Set type: cell line
Association: gene-cell line associations by mutation of gene in cell line
Measurement: gene mutation by data aggregation

Genes (406):
TECTA HOXB3 VIL1 WDR19 PKLR GOLGA2P5 RIC8A RPGR CEP170 DYNC2I2 RHCG C1R ADAT2 PRKCG STX1B CACNA1C HERC2 ASH1L DOCK5 PYDC1 CACNG5 OR52A1 MOB3C MDGA2 H2AC14
DCUN1D2 AMZ1 MED13 ASCL3 TRANK1 IFI16 KLHL22 SLC45A3 CLDND1 ARHGEF3 IPO13 IQUB OR4S1 PHTF1 UBA6 PNPLA3 LRRIQ3 BEND4 CSPG4 IP6K2 CR2 HEPHL1 ELFN1 TNRC18 EPHB2
PRUNE2 SLC35B2 DNAJB7 CD1C POFUT3 RASGRF1 SLC4A7 NFATC1 RAB18 DDB2 IKZF2 CASP2 BRD10 ALPK2 CLCNKB PAG1 SLC16A2 PGM2L1 RYR2 ANKRD11 PAFAH1B3 PCNX1 EHHADH OSBPL3 ZBTB41
FAM47C SSR4 ZNF607 PWWP2B MSLN SIGLEC12 TAS1R2 H3-5 DCDC2C SDK1 AKAP9 ARHGEF26 TTBK1 MTCL2 YIPF1 BAG1 KRTAP5-5 FKBP9 SIGLEC9 DNAH9 FUT8 BDP1 SLC25A52 FSBP ABCA6
GPAM DCAF12L1 FIGNL1 ITIH4 SHANK2 BLTP1 LAMB3 TPTE DDX19A AP4B1 ST18 HEG1 ZNF564 THRA QTMAN KLC2 CHRFAM7A ALDH16A1 SPTBN5 EDAR SLTM SORL1 ANKRD60 GRIP2 WDR11
C1RL CFAP46 MCM3 GDNF RIGI OR8J3 RIMBP2 AFG2A DAAM2 NIBAN2 HEPH SMC3 ABCE1 ANK3 ITGAV PCDHGB7 CDH8 SOX14 AFF2 ANKRD12 PTPN6 ZBTB40 AFDN ATAD5 SLC12A7
FKBPL CDCA8 TNRC6C ZNF729 MYLK WDR5 KIAA1671 CAVIN1 ACSL5 ABCB11 KLF17 KCNT2 ACSM2A MYT1L TRIM47 WNT2 KIF5C NCEH1 EMC2 TRMT44 PDE4DIP PHKA1 FRZB ATF6 GBP1
FICD SLC7A11 CELF3 PASD1 OTC ANKS4B COL5A1 TG OR52B6 GANC MAGEC1 TMTC4 ZNF462 RPAP2 ASPRV1 PLEKHH2 NHSL2 SERAC1 SGSM2 ZNF862 DNAH1 SHPK ARFGEF1 DST VPS13B
SQLE OR2T6 ZNF181 L3MBTL4 SLC26A5 GOLGA8IP MAN2B1 KRTAP10-5 HOMER2 KCNJ16 SCN1A PRSS16 KLHL6 PLOD2 EPHB6 TMCC2 ZBTB38 CEP350 HSP90B1 HEPACAM2 MEN1 ERGIC3 FBF1 FAM153B SMC4
ZNF521 DNAH6 SYNPR ZGLP1 OR1F1 FHIP1B WDR49 ADGRV1 SLC16A3 OR4C13 TAX1BP1 NOMO1 VWA3A LIFR KRTAP4-3 SMAD2 TAS2R3 KLF9 CALD1 KCNA2 PRKG2 USP24 SLC5A12 SIGLEC10 FOCAD
CCDC51 SPEF2 FAM86C1P SF3B1 PPP1R26 DTWD1 ATP7A SELENOP SLC44A2 EPB42 PSG2 ASIC5 PITRM1 KIF18B SCN10A RSPH1 DSE BBS9 GNL2 NFE2 GRAMD1A EBI3 TSHZ1 ACAA2 A2M
WDR33 GCKR SUN1 ABHD14B CCAR1 PPP1R21 NCR3LG1 MST1R SPNS3 ITIH5 LIPM DTNA MMP13 PTEN MUC16 TIAM1 PIP4P2 TAF4 CFAP43 PIEZO2 NAP1L4 POLD1 CA6 NOS2 LRP5
MORC4 UNCX ACTN2 EXPH5 DUOX1 ABCA8 CAPN14 VTN LRRN2 EPDR1 HMCN1 CPSF1 MIGA2 HYDIN C2 FOXK2 NCALD RPS3A CIT TLE6 SRRM2 FNDC7 ARL16 LMF1 BACH2
ADAMTS12 FBN1 SLC27A2 DGKI APBA1 FUT7 GPX4 DOCK10 PIK3R3 TNFAIP2 NAGA TAOK2 EFHC1 COQ8A VCPIP1 ZNF22 AIM2 DCLK2 TRIM59 CCDC54 RARB CASKIN1 GRIN2D APBB1IP NEK10
ANO4 KRAS H2BC15 TRIQK MSTO1 MAGI1 DHRS4 SRCAP PCNX3 TTN ZNF724 CACNA1H LAMA5 DCBLD1 NMU PTPRB ANK2 PCDHGB3 MMRN1 PCDH18 NHLRC4 CREBZF OC90 EPHB1 MED16
PID1 HSF5 OBSCN PTPRC CTSC DAP3 HRAS ECSIT PRDM1 NCKAP5L KIR2DL4 CRACD CD4 MRPS9 EXOC4 ERI1 CAMK2B VPS13C PAN3 FAM168A STRC SRPK3 GFAP ZDBF2 ATP2B3
FAT2 ARL2BP ZFP42 LDHB LRP1B SAMD15
